ZNF32-AS3
Homo sapiens, miEAA, NPInter mature

microRNAs (3):
- hsa-miR-18a-3p
- hsa-miR-18b-5p
- hsa-miR-4735-5p
